Organism: Mus musculus
Source: Gene Ontology annotations
Aspect: biological process
Evidence codes: IMP mutant phenotype

Genes annotated directly (2):
- Hmgb1 (high mobility group box 1): involved in, IMP PMID:19890330
- Lag3 (lymphocyte-activation gene 3): involved in, IMP PMID:19201841

Further genes annotated to more specific terms (2):
- Irf8 (interferon regulatory factor 8)
- Slamf9 (SLAM family member 9)

GO term: plasmacytoid dendritic cell activation
A change in the morphology or behavior of a plasmacytoid dendritic cell resulting from exposure to an activating factor such as a cellular or soluble ligand.
Identifier: GO:0002270
Parent terms: is a leukocyte activation
Child terms with annotated genes: plasmacytoid dendritic cell differentiation (2)
